Organism: Homo sapiens
Source: Enrichr library lncHUB lncRNA Co-Expression
Set type: genes whose expression correlates most with the named gene across public RNA-seq samples
Resource: https://amp.pharm.mssm.edu/lnchub/

Genes (100):
BIRC6, OR8B4, ZNF286A, ZNF451, USP17L7, WEE2, USP17L21, ZNF382, USP17L13, NEBL, TAS2R3, H2BC13, AGO2, USP17L20, TAS2R30, H4C3, ELOA2, H4C1, TAS2R31, USP17L30, WDPCP, TULP4, ELOA3P, GPR22, H2BC17,
DNAH14, ZNF793, H2AC14, H2BC7, ZNF571, GHRH, H2AC15, OR10C1, H2BC18, USP17L26, CPLANE1, USP17L23, ZNF519, TAS2R19, MCHR2, SPATA31G1, USP17L27, OR8B8, USP17L15, OR8U3, H4C5, USP17L17, ZNF460, ZFHX4, OR8B12,
ELOA3DP, USP17L22, H3C4, CIMAP1A, MTX3, H2AC20, SHPRH, H2BC14, H4C2, USP17L25, IFNA4, H2AC17, H2AC7, ANKRD36, H1-4, USP17L28, ISL1, SLC36A4, OR2D2, USP17L12, USP17L2, KMT2C, HMBOX1, USP17L5, TAS2R50,
OR6K6, RLIM, TAS2R46, MBD5, ZNF805, ANKRD36B, USP17L19, WDR74, TAS2R13, ZNF483, ZNF124, ALMS1, H4C4, USP17L29, H2AC21, H3C1, ZNF407, USP17L24, USP17L10, OR13H1, USP17L11, ELOA3BP, DCHS2, TAS2R20, USP17L18

Gene list: ANK2-AS1
